dermatopathia pigmentosa reticularis
Xenopus tropicalis, Alliance of Genome Resources disease annotations

An ectodermal dysplasia characterized by reticulate hyperpigmentation, noncicatricial alopecia, and onychodystrophy that has material basis in heterozygous mutation in the KRT14 gene on chromosome 17q21.2.

Identifier: DOID:0111342
Synonyms: DPR
Parent terms: is a autosomal dominant disease; is a ectodermal dysplasia; is a nail disease; is a Hyperpigmentation; is a Skin Neoplasms; is a alopecia
Evidence codes: IEA electronic annotation

Associated genes (1):
- krt17 (keratin 17): implicated via orthology, IEA based on KRT14 (Hsa)
